Organism: Xenopus laevis
Source: Gene Ontology annotations
Aspect: cellular component
Evidence codes: IEA electronic annotation

Genes annotated directly: part of, IEA (5):
- atp6v1g1.S (ATPase, H+ transporting, lysosomal 13kDa, V1 subunit G1 S homeolog)
- atp6v1g2.L (ATPase H+ transporting V1 subunit G2 L homeolog)
- atp6v1g2.S (ATPase H+ transporting V1 subunit G2 S homeolog)
- atp6v1g3.L (ATPase, H+ transporting, lysosomal 13kDa, V1 subunit G3 L homeolog)
- atp6v1g3.S (ATPase, H+ transporting, lysosomal 13kDa, V1 subunit G3 S homeolog)

Further genes annotated to more specific terms (7):
- atp6v0a1.L (ATPase, H+ transporting, lysosomal V0 subunit a1 L homeolog)
- atp6v0a1.S (ATPase, H+ transporting, lysosomal V0 subunit a1 S homeolog)
- atp6v0a2.L (ATPase H+ transporting V0 subunit a2 L homeolog)
- atp6v0a4.L (ATPase H+ transporting V0 subunit a4 L homeolog)
- atp6v1h.L (ATPase, H+ transporting, lysosomal 50/57kDa, V1 subunit H L homeolog)
- atp6v1h.S (ATPase, H+ transporting, lysosomal 50/57kDa, V1 subunit H S homeolog)
- tcirg1.L (T cell immune regulator 1, ATPase H+ transporting V0 subunit a3 L homeolog)

GO term: vacuolar proton-transporting V-type ATPase complex
A proton-transporting two-sector ATPase complex found in the vacuolar membrane, where it acts as a proton pump to mediate acidification of the vacuolar lumen.
Identifier: GO:0016471
Synonyms: vacuolar hydrogen-translocating V-type ATPase complex
Parent terms: is a proton-transporting V-type ATPase complex; part of vacuolar membrane
Child terms with annotated genes: vacuolar proton-transporting V-type ATPase, V0 domain (5); vacuolar proton-transporting V-type ATPase, V1 domain (2)
